Organism: Homo sapiens
Source: Harmonizome dataset GO Cellular Component Annotations 2023
Set type: cellular component
Association: gene-cellular component associations from curated gene annotations
Measurement: association by literature curation

Genes (9):
- PIK3CA (phosphatidylinositol-4,5-bisphosphate 3-kinase catalytic subunit alpha)
- PIK3CB (phosphatidylinositol-4,5-bisphosphate 3-kinase catalytic subunit beta)
- PIK3CD (phosphatidylinositol-4,5-bisphosphate 3-kinase catalytic subunit delta)
- PIK3CG (phosphatidylinositol-4,5-bisphosphate 3-kinase catalytic subunit gamma)
- PIK3R1 (phosphoinositide-3-kinase regulatory subunit 1)
- PIK3R2 (phosphoinositide-3-kinase regulatory subunit 2)
- PIK3R3 (phosphoinositide-3-kinase regulatory subunit 3)
- PIK3R5 (phosphoinositide-3-kinase regulatory subunit 5)
- PIK3R6 (phosphoinositide-3-kinase regulatory subunit 6)

Gene set: phosphatidylinositol 3-kinase complex, class I
A phosphatidylinositol 3-kinase complex that contains a catalytic and a regulatory subunit of a phosphatidylinositol 3-kinase (PI3K) enzyme, plus one or more adaptor proteins. Class I PI3Ks phosphorylate phosphatidylinositol [PI], phosphatidylinositol-4-phosphate [PI(4)P] and phosphatidylinositol-4,5-bisphosphate [PI(4,5)P2], and are divided into subclasses A and B according to the type of adaptor subunit with which they associate. The class I PI3K subfamily of genes comprises members in vertebrates, worm and fly, but none in yeast. (Gene Ontology, GO_0097651)
Link: http://amigo.geneontology.org/amigo/term/GO:0097651
